peripheral nerve sheath neoplasm
Rattus norvegicus, Alliance of Genome Resources disease annotations

A peripheral nervous system neoplasm that is located in the connective tissue surrounding nerves.

Identifier: DOID:3193
Synonyms: neoplasm of the nerve sheath; nerve sheath tumour
Parent terms: is a peripheral nervous system neoplasm; is a Nerve Sheath Neoplasms
Child terms with annotated genes: malignant peripheral nerve sheath tumor (2); neurofibroma (13)
Evidence codes: IEA electronic annotation

Associated genes (1):
- Lats2 (large tumor suppressor kinase 2): implicated via orthology, IEA based on lats2 (Dre)

Further genes annotated to more specific terms (15):
Bglap, Coq6, Kdm4b, Kit, Lztr1, Mxi1, Nf1, Nf2, Nme1, Nme2, Nme2-ps1, Prune1, Smarcb1, Tp53, Vegfa
